# positive regulation of cell cycle

Organism: Canis lupus familiaris
Source: Gene Ontology annotations
Aspect: biological process
Evidence codes: IEA electronic annotation; ISS sequence or structural similarity

Any process that activates or increases the rate or extent of progression through the cell cycle.

Genes annotated directly (1):
- TGM1 (transglutaminase 1): involved in, IEA; ISS

Genes annotated directly: involved in, IEA (16):
CALR RAD23A RARA GATA4 TGFB2 ZPR1 TRIM32 SLC6A4 CITED2 NUPR1 LRP6 PROX1 MSX1 SCAND3 ANKRD17 TRIM21

Further genes annotated to more specific terms (146):
A0A8I3N6F7 ADAMTS1 AIF1 ANAPC11 ANAPC5 ANAPC7 ATAD5 AURKA BIRC5 BTC BUB1 CCDC15 CCDC57 CCND1 CCND3 CCNE1 CCNE2 CD28 CDC14A CDC16 CDC20 CDC23 CDC25A CDC25B CDC25C
CDC42 CDC7 CDCA5 CDK1 CENPV CEP120 CEP295 CIT CPSF3 CRNN CSPP1 CXCR5 DBF4B DMRT1 DRD2 DRD3 DTL DUSP3 DYNC1H1 DYRK3 E2F7 E2F8 ECT2 EDN1 EGF
EIF4EBP1 EIF4G1 EPGN EREG EXOC7 EZH2 FBXO5 FEN1 FGF10 FOXA1 GEN1 IGF2 IL1B INO80 INS KIF14 KIF20B KLHL18 KMT2E LGMN LOC100686099 LRP5 LSM10 LSM11 MACROH2A1
MAD1L1 MAD2L1BP MAP10 MAP3K20 MAPK15 MBLAC1 MDM2 MEIOC MEIOSIN MTBP NDC80 NKX3-1 NPR2 NSFL1C NUDT16 NUMA1 NUP62 OOEP PAF1 PAGR1 PDGFB PDGFRB PKP3 PKP4 PLK1
PLSCR1 PPP1R10 PPP1R35 PRKCE PRMT6 RAB11A RAB11FIP3 RACGAP1 RAD18 RAD21 RAD51B RAD51C RANBP1 RBM46 RCC2 RGCC RHOA ROCK2 RPS6KB1 RPTOR RRM1 RRM2 RRM2B RXFP3 SACK1D
SASS6 SKA3 SLF1 SLF2 SMC2 SOX15 SPAG5 SPAST SPHK1 SSTR5 STIL STRA8 STXBP4 TAS1R2 TBX2 TGFA TPR UBXN2B WNK1 XRCC3 ZNF467

Identifier: GO:0045787
Synonyms: positive regulation of cell cycle progression; positive regulation of progression through cell cycle; up regulation of progression through cell cycle; up-regulation of progression through cell cycle; upregulation of progression through cell cycle
Parent terms: is a positive regulation of cellular process; is a regulation of cell cycle
Regulates: positively regulates cell cycle
Child terms with annotated genes: positive regulation of mitotic cell cycle (56); positive regulation of meiotic cell cycle (12); positive regulation of cell cycle process (135)
